# Acute myeloid leukemia with abnormal bone marrow eosinophils inv(16)(p13q22) or t(16;16)(p13;q22)

Organism: Homo sapiens
Source: Orphanet rare diseases and associated genes

A rare acute myeloid leukemia (AML) with recurrent genetic anomaly disorder characterized by an inv(16)(p13q22) or t(16;16)(p13;q22) cytogenic abnormality, which generates a CBFB-MYH11 fusion gene, presenting with typical morphologic features of AML as well as abnormal bone marrow eosinophils (seen in all stages of maturation with no significant signs of maturation arrest). Myeloid sarcoma and involvement of the central nervous system is relatively common. Cytology reveals myeloblasts, a significant monocytic component and variable numbers of immature eosinophils with atypical purple-violet granules in addition to eosinophilic granules. Presence of the fusion gene is sufficent for diagnosis irrespective of blast count.

Associated genes (4):
- CBFB (core-binding factor subunit beta): part of a fusion gene, PMID:19357394
- FLT3 (fms related receptor tyrosine kinase 3): biomarker tested, PMID:23783394
- KIT (KIT proto-oncogene, receptor tyrosine kinase): biomarker tested, PMID:23783394 PMID:24226631
- MYH11 (myosin heavy chain 11): part of a fusion gene, PMID:19357394

Identifier: ORPHA:98829
Parent terms: is a Acute myeloid leukemia with recurrent genetic anomaly
